Organism: Macaca mulatta
Source: Gene Ontology annotations
Aspect: biological process
Evidence codes: IBA biological aspect of ancestor; IEA electronic annotation; ISS sequence or structural similarity

Genes annotated directly (3):
- AKR1C1 (aldo-keto reductase family 1, member C1 (dihydrodiol dehydrogenase 1; 20-alpha (3-alpha)-hydroxysteroid dehydrogenase)): involved in, ISS
- F2R (coagulation factor II thrombin receptor): involved in, ISS
- STAT1 (signal transducer and activator of transcription 1): involved in, ISS

Genes annotated directly: involved in, IEA (189):
A0A5F8AA05, ACER2, ACER3, ADAM10, ADAM17, AGER, AIF1, AQP11, ASH2L, BAMBI, BCAR3, BCL2, BMP2, BMP5, BNC1, BST1, CACUL1, CALR, CCAR1, CCDC117, CCKBR, CCND1, CCPG1, CD47, CD86,
CDC45, CDC7, CDK4, CDKN1A, CEP131, CEP43, CHP2, CLEC11A, CLEC7A, CNOT6, CNOT6L, CNOT8, CSF2, CX3CL1, CXCR2, DBF4B, DDRGK1, DERL2, DLL1, DPP4, EDN1, EDN2, EFNB2, EMP2, EPHA4,
EPO, ERBB4, ESM1, EZH2, FBXO5, FER, FN1, FOLR2, FOXM1, FZR1, GAB2, GAREM1, GDF9, GHRH, GID8, GLI1, GNAI2, GREM1, GRK5, GRN, HAS2, HCK, HCLS1, HDAC1, HDAC2,
HELZ, HES5, HILPDA, HMGN5, HTR2B, IGF1R, IGF2, IL15, IL1B, IL3, IL6, IL7R, INS, INSR, ITGAD, ITGAV, ITGB3, JAK2, KDM4C, KIF14, KIF20B, KMT2D, LACRT, LAMC2, LGMN,
LOC100425959, LOC100427847, LOC698692, LOC700564, LOC711440, LOC715953, LOC715996, LOC716034, LOC716081, LOC722779, LOC722781, LRP5, MAPK15, MARCHF7, MAZ, MLXIPL, MVD, MZB1, NACC1, NANOG, NCCRP1, NOTCH1, NOTCH2, NOTCH3, NOX1,
NPM1, NRG1, NTF3, NTRK3, OSM, PAK1, PDCD10, PDF, PDGFRA, PGF, PITX2, PKHD1, PLA2G1B, PRC1, PRDX3, PROX1, PTGFR, PTK2, PTK2B, PTN, PTPN6, RAB25, RARA, RELA, RPRD1B,
RPS4X, SAPCD2, SDCBP, SFRP1, SFRP2, SHANK2, SHH, SIRT1, SLAMF1, SLC35F6, SOX4, SRPK2, SSBP3, STX3, TBX3, TGFBR1, TGFBR2, THBS1, THPO, TIAM1, TIPIN, TMEM250, TNFSF12, TNFSF13, TRPM4,
TSPYL5, VEGFA, VEGFB, VEGFC, VEGFD, WNT1, WNT2, WWTR1, XBP1, ZNF10, ZNF16, ZNF335, ZNF346, ZNF703

Genes annotated directly: involved in, IEA; IBA (12):
KITLG, EPGN, FGFR2, EGF, TGFA, FGFR1, IL34, GHRHR, IL6ST, PDGFA, IGF1, FGF1

Genes annotated directly: involved in, IBA; IEA (21):
PDGFB, OSMR, PDGFRB, FLT4, EREG, KDR, HRAS, IL6R, CSF1R, FGF3, FGF2, LIF, A0A1D5QMG0, SPDYA, IL31RA, BMP4, FGFR3, LIFR, FLT3LG, AREG, CRLF1

Genes annotated directly: involved in, IBA (56):
A0A5F8A061, A0A5F8AD86, BTC, CNTFR, CSF3R, DYNAP, EAPP, ERAS, FGF10, FGF16, FGF18, FGF19, FGF20, FGF21, FGF22, FGF23, FGF4, FGF5, FGF6, FGF8, FGF9, FLT1, FLT3, GHR, HBEGF,
IL12RB1, IL12RB2, IL13RA2, IL23R, IL3RA, IL5RA, KIT, KRAS, LEPR, LOC106995742, LOC711810, LOC716890, MEIS1, MEIS2, MEIS3, MYC, NRAS, PDGFC, PDGFD, PRLR, REG1A, REG1B, REG3G, RTKN2, S100B,
SHC1, SHC2, SHC3, SHC4, TPD52, TSC22D1

Genes annotated directly: involved in, IEA; ISS (11):
AR CHRNA7 EPCAM GPER1 NKX3-1 SOX9 TFAP2B TGFB1 TGFB2 TGFB3 TIMP1

Further genes annotated to more specific terms (215):
CCR2, FOXP1, CCN1, MEF2D, HPN, BMP6, NRP1, DLL4, NR2E1, CCR3, ADAMTS1, CD3E, ZFPM2, COMMD3, A0A5F7ZAL9, PLAG1, WNT7A, LTF, CD6, LHX2, FOXJ2, OSR1, PIK3R1, CCL26, CLDN1,
DISC1, NR4A1, TGM1, CSF2RB, EXTL3, JUN, PID1, FADD, TBX2, SMARCD3, NMB, HMGA2, MMP12, NUS1, SOX11, CSF1, CD40LG, IL2, ANXA1, LEP, CCL11, RTN4, MAMU-DMA, ECM1, CD320,
CDH13, FZD9, CCL5, F3, ICOSLG, PPARD, CD1D, KAT7, AGTR1, SIRT6, ID2, FCRL3, PRKD2, PTPRN, P2RY6, ITGA4, JCAD, ZNF304, FGFBP1, MAPK3, DHX9, CCNE1, ERBB3, STAT5A, APLNR,
UTS2, NCKAP1L, LYN, THBS4, TNFSF4, IGFBP5, TNFSF9, EGFR, CDC42, TMEM119, EPHB2, FOXE3, SP1, PRKCA, IL18, RREB1, HMOX1, TMIGD2, DNMT1, CTNNB1, GPR183, NMBR, FZD7, TERT, EMC10,
FERMT2, IL12B, NCK1, ODAM, WNT5A, DISP3, CD74, HAVCR2, AKT1, INSM1, GDF2, GAS6, IL12A, RBPJ, Q9BDM6, HHLA2, RASSF10, LDLRAP1, IGFBP2, DCT, ZP3, TCF7L2, NCK2, PTPRC, HTR1B,
CDK6, MEGF10, IRS2, CHRD, TNF, CD209, CD81, TFRC, IL1A, IL23A, HNRNPU, VAV3, HMGB2, PYCARD, ERN1, MMP9, SASH3, SERPINF2, MYDGF, TNFSF13B, SCG2, CD46, SIX2, GATA2, SCAND3,
CDH3, BMP10, STXBP4, MMP2, MFN2, EGR3, TLR9, PRKD1, HPSE, PML, PAX2, ERBB2, TOX, NR4A3, BMPR1A, CCDC88B, LEF1, SULF1, ANG, TYK2, PDPK1, ACVRL1, GJA1, CD276, TNFAIP3,
PRKCI, MDK, NFATC2, FGF7, IL21, ATF2, CD28, ZP4, E2F1, VCAM1, YAP1, SAAL1, NODAL, PRKCH, RGCC, TRAF6, ELANE, KDM1A, GATA6, MAPK1, AKT3, BAD, C5AR1, VSTM2A, NRP2,
LTBP3, IL10, FZD3, RASAL3, PIK3CD, TBX20, IL2RA, MAMU-E, PPP1R16B, CD38, PTPN22, TNFRSF13C, SOX15, PLCG1, LRP2

GO term: positive regulation of cell population proliferation
Any process that activates or increases the rate or extent of cell proliferation.
Identifier: GO:0008284
Synonyms: up regulation of cell proliferation; up-regulation of cell proliferation; upregulation of cell proliferation
Parent terms: is a regulation of cell population proliferation; is a positive regulation of cellular process
Regulates: positively regulates cell population proliferation
Child terms with annotated genes: positive regulation of mesenchymal cell proliferation (5); positive regulation of osteoblast proliferation (7); positive regulation of cell proliferation by VEGF-activated platelet derived growth factor receptor signaling pathway (3); positive regulation of fibroblast proliferation (20); positive regulation of smooth muscle cell proliferation (42); positive regulation of epithelial cell proliferation (104); positive regulation of cardiac muscle cell proliferation (10); positive regulation of glial cell proliferation (6); positive regulation of fat cell proliferation (2); positive regulation of leukocyte proliferation (83); positive regulation of hair follicle cell proliferation (1); positive regulation of cell proliferation in bone marrow (1); positive regulation of cell proliferation involved in kidney development (2); positive regulation of chondrocyte proliferation (4); positive regulation of trophectodermal cell proliferation (1); positive regulation of cell proliferation involved in heart morphogenesis (2); positive regulation of neural precursor cell proliferation (18); positive regulation of myoblast proliferation (6); positive regulation of stem cell proliferation (17)
